Gene set: histone demethylase activity (H3-K27 specific) (GO:0071558)
Species: Caenorhabditis elegans
Database: WormEnrichr library GO Molecular Function AutoRIF
Set type: genes linked to the term through PubMed papers that mention both

Genes (22):
- apl-1 (Amyloid-beta-like protein)
- daf-16 (Forkhead box protein O)
- daf-2 (Insulin-like receptor subunit beta;Protein kinase domain-containing protein;receptor protein-tyrosine kinase)
- dpy-21 (Lysine-specific demethylase 9)
- hop-1 (Presenilin hop-1)
- jmjc-1 (Bifunctional lysine-specific demethylase and histidyl-hydroxylase NO66)
- lin-11 (Protein lin-11)
- lin-12 (lin-12/Notch intracellular domain)
- lin-35 (Retinoblastoma-like protein homolog lin-35)
- lsd-1 (Lysine-specific histone demethylase)
- nurf-1 (Bromo domain-containing protein;Bromodomain-containing protein;DDT domain-containing protein;Nucleosome-remodeling factor subunit NURF301;Nucleosome-remodeling factor subunit NURF301-like)
- rad-51 (DNA repair protein RAD51 homolog)
- rbr-2 (Lysine-specific demethylase rbr-2)
- sel-12 (Presenilin sel-12)
- set-16 (PHD-type domain-containing protein)
- spr-1 (REST corepressor spr-1)
- spr-3 (Suppressor of presenilin protein 3)
- spr-4 (Suppressor of presenilin protein 4)
- spr-5 (Lysine-specific histone demethylase 1)
- swsn-7 (ARID domain-containing protein;SWI/SNF chromatin remodeling complex subunit swsn-7)
- utx-1 (JmjC domain-containing protein)
- wsp-1 (CRIB domain-containing protein)
